# Clonorchiasis

Organism: Homo sapiens
Source: Enrichr library Jensen DISEASES
Set type: genes associated with a disease
Resource: http://diseases.jensenlab.org/

Genes (14):
- CDCA3 (cell division cycle associated 3)
- CTSF (cathepsin F)
- CTSL (cathepsin L)
- ECI2 (enoyl-CoA delta isomerase 2)
- EIF3I (eukaryotic translation initiation factor 3 subunit I)
- EPG5 (ectopic P-granules 5 autophagy tethering factor)
- EPGN (epithelial mitogen)
- GAPDHS (glyceraldehyde-3-phosphate dehydrogenase, spermatogenic)
- KDM4A (lysine demethylase 4A)
- PARVA (parvin alpha)
- PLEK2 (pleckstrin 2)
- RRAGB (Ras related GTP binding B)
- TMPRSS11A (transmembrane serine protease 11A)
- TSPAN2 (tetraspanin 2)
